Gene set: TG(20:1(11Z)/24:0/20:2n6)
Species: Homo sapiens
Database: Harmonizome dataset HMDB Metabolites of Enzymes
Link: http://www.hmdb.ca/metabolites/HMDB50420
Set type: metabolite
Association: protein-metabolite associations by manual literature curation
Measurement: association by literature curation

Genes (34):
APOC3, CD36, LIPC, LIPF, P4HB, PNPLA3, DGAT2, CETP, MGLL, CEL, LIPG, DGAT1, APOA1, CPT1B, PLB1, APOA4, CPT1A, MOGAT3, APOA5, CES1, APOB, CPT2, PNPLA4, LPL, APOE,
PNLIPRP2, PNLIPRP1, LIPA, MOGAT2, LIPE, MOGAT1, MTTP, SLC27A1, PNLIP
